Disease: congenital symmetric circumferential skin creases 2
Species: Rattus norvegicus
Database: Rat Genome Database disease ontology annotations
Description: A multiple benign circumferential skin creases on limbs characterized by folding of excess skin, which leads to ringed creases, primarily of the limbs, intellectual disability, cleft palate, and dysmorphic features that has material basis in heterozygous mutation in the MAPRE2 gene on chromosome 18q12.1-q12.2.
Identifier: DOID:0112243
Synonyms: CSCSC2; MAPRE2-related condition
Parent terms: is a autosomal dominant disease; is a multiple benign circumferential skin creases on limbs
Evidence codes: ISO sequence orthology

Genes annotated directly (1):
- Mapre2 (microtubule-associated protein, RP/EB family, member 2): ISO from OMIM; ISO from ClinVar PMID:25741868
